Organism: Homo sapiens
Source: Harmonizome dataset GeneSigDB Published Gene Signatures
Set type: PubMedID
Association: gene-PubMedID associations by PubMedID of publication reporting gene signature
Measurement: association by data aggregation

Genes (259):
ADGRL1, ADPGK, ADSL, AKAP8, ANP32B, ARFGAP3, ARL6IP1, ASCC1, ATG16L1, ATP5PO, ATP6V0D1, AURKA, AURKB, B9D1, BAD, BCKDK, BID, BIRC5, BOP1, BRCA2, BUB1, BYSL, BZW2, C18orf32, CARM1,
CASP8AP2, CCNA2, CCNB1, CCNB2, CCND1, CCNF, CDC20, CDC25C, CDC6, CDC7, CDCA3, CDCA5, CDCA7, CDCA8, CDK1, CDK2AP2, CDKN3, CDT1, CDV3, CEP89, CHEK1, CIP2A, CIPC, CKAP2, CKAP5,
CKS1B, CLPB, CMC2, COLGALT1, CPT2, CRELD2, CRLF1, CST3, CTPS1, CWC15, DAP, DCTN5, DDC, DERL2, DLGAP5, DLK1, DNMT1, DPP4, E2F5, ECH1, ECT2, EIF3L, EIF4EBP1, ELOVL6, ERRFI1,
ETFB, ETFDH, EZH2, FANCG, FDPS, FKBP2, FKBP5, FSAF1, FYRD1, FZD9, GAD1, GADD45G, GDI1, GFRA3, GMIP, GOLGA3, GRK6, GSTP1, GTSE1, H1-10, H2AZ1, HDLBP, HERPUD1, HINT2, HSPA14,
HSPA4, HSPA5, IFRD2, IL15RA, IMP3, IMP4, INCENP, ISYNA1, ITIH4, JOSD1, JPT1, KCNH2, KIF20A, KIF22, KIF2C, KIF4A, KIFC1, KLK3, KRT18, KRT8, LAGE3, LAMB3, LAMC2, LANCL1, LDLR,
LSM4, MAD2L1, MCM3, MCM5, MDM2, MDN1, MIS18BP1, MKI67, MRPL48, MRPS15, MRPS24, MRPS26, MRTO4, MX1, MXI1, NAA38, NCAPH, NDC80, NDUFA6, NDUFB6, NDUFB9, NEK2, NELFCD, NOP16, NQO1,
NRTN, NSUN2, NT5DC2, NUP85, NUSAP1, OXCT1, PAK1IP1, PAPSS2, PDK1, PDX1, PDZK1IP1, PES1, PGP, PHTF2, PIH1D1, PIMREG, PLK1, PMM1, POLA2, POLD1, POLE3, POLR1C, PPIB, PRC1, PRDX4,
PRIM1, PROM1, PRRG2, PSAT1, PSMD13, PSMG2, PTGER4, PTPRN, QSOX1, RACGAP1, RAN, RASA3, RCC2, RFC1, RFC2, RGCC, RNASEH2C, RNF5, RPA2, RTF2, RUSC1, SCD5, SEC22B, SEC23B, SEC61B,
SEL1L, SEM1, SET, SEZ6, SH2B3, SLC19A1, SLC29A2, SLC2A2, SLC37A4, SLC6A15, SMC4, SMOC1, SMS, SNORA7A, SPDL1, ST6GALNAC4, STMN1, STX18, STXBP1, SYT3, TACC3, TBC1D22A, TCEAL9, TGDS, TIMM17B,
TIMM8A, TIMM9, TIPIN, TMPRSS2, TMX2, TOP2A, TOPBP1, TP53INP2, TSC2, TTK, TUBB, TYSND1, UBE2M, UBE2S, UBE4B, UBL4A, UFC1, UHRF1, UNG, URI1, UTP4, VARS1, VPS26C, VPS28, VTN,
WDR55, WDR6, WWC1, XPO1, XPO6, ZBTB16, ZG16, ZNF622, ZNHIT1

Gene list: 16651409-SuppTable1
Study: PMID:16651409
Link: http://genesigdb.org/genesigdb/signaturedetail.jsp?signatureId=16651409-SuppTable1
